Gene set: Pancreatic intraepithelial neoplasia
Species: Homo sapiens
Database: Enrichr library DisGeNET
Set type: genes associated with a disease
Resource: https://www.disgenet.org

Genes (114):
LMO2, BRAF, TRIM29, CD44, MST1R, CISH, PPP2R5A, LCN2, WNK2, CDX2, HOXB6, PPP2R2A, ANXA2, CHEK2, KRT20, SPINK1, BRCA2, PIK3CD, PIK3CG, RUNX2, EPAS1, FGFBP1, GLP1R, MUC6, ATM,
STK4, CX3CL1, LINC01194, SHH, ALOX5, MTAP, AGR2, AKR1B10, PIK3CA, CCND1, STRN, S100PBP, LIAT1, NOTCH1, BCL2, KCNH2, MUC4, PIK3CB, PTF1A, NES, MIR148A, PLAU, CCK, ONECUT1, SOCS3,
S100A4, SLC12A9, CSF2, CXCR4, SQLE, CUZD1, SOX2, FGFR4, INSIG2, PHGDH, BHLHA15, CTSE, GLI1, DUSP6, BIRC3, EPHA2, TFF1, ERBB2, TP53, IL6, SMARCA4, PENK, SMAD4, FXYD3, MSI2,
CX3CR1, CDKN1A, IL17A, BGLAP, CDKN2A, PDHX, LEPQTL1, PDX1, MUC5AC, CFLAR, ZEB1, PTGS2, NFATC2, NOTCH2, ANIB1, FASN, PEAK1, NCOA3, EGFR, TNC, FSCN1, KRAS, FGF19, SOCS1, GCG,
PCLAF, MIR21, HOXB2, SCT, MUC1, PTGES, HIF1A, KLF4, GATA6, MIR222, STAT3, NFE2L2, GABPA, CLDN18
